TGFBR3 regulates TGF-beta signaling
Homo sapiens, Harmonizome dataset Reactome Pathways 2024

Link: https://reactome.org/PathwayBrowser/#/R-HSA-9839389
Set type: pathway
Association: protein-pathway associations from curated pathways
Measurement: association by literature curation

Genes (8):
- GIPC1 (GIPC PDZ domain containing family member 1)
- TGFBR3 (transforming growth factor beta receptor 3)
- ARRB2 (arrestin beta 2)
- TGFB1 (transforming growth factor beta 1)
- TGFB2 (transforming growth factor beta 2)
- TGFBR2 (transforming growth factor beta receptor 2)
- ARRB1 (arrestin beta 1)
- TGFBR1 (transforming growth factor beta receptor 1)
